14675778-Table2
Homo sapiens, Harmonizome dataset GeneSigDB Published Gene Signatures

Study: PMID:14675778
Link: http://genesigdb.org/genesigdb/signaturedetail.jsp?signatureId=14675778-Table2
Set type: PubMedID
Association: gene-PubMedID associations by PubMedID of publication reporting gene signature
Measurement: association by data aggregation

Genes (25):
ABHD2, ACKR1, APLNR, ATF7, ATP1A3, CD40, CHERP, CHIC1, CTLA4, GRIN2C, GTF2A1, HSD17B3, KCNJ4, KLRK1, MAPT, NUMA1, PSG1, PTPRN, RING1, RNH1, SATB1, SCN1B, SPOCK2, STK25, TACR2
